Organism: Mus musculus
Source: Gene Ontology annotations
Aspect: biological process
Evidence codes: ISO sequence orthology

Genes annotated directly (1):
- Nlrp1a (NLR family, pyrin domain containing 1A): involved in, ISO

GO term: negative regulation of cellular defense response
Any process that stops, prevents, or reduces the rate of the cellular defense response.
Identifier: GO:0051245
Synonyms: down regulation of cellular defense response; down-regulation of cellular defense response; downregulation of cellular defense response; negative regulation of cellular defence response
Parent terms: is a regulation of cellular defense response; is a negative regulation of defense response
Regulates: negatively regulates cellular defense response
